UDP-galactose transmembrane transport
Xenopus tropicalis, Gene Ontology annotations

The process in which UDP-galactose is transported across a membrane.

Identifier: GO:0072334
Synonyms: UDP-galactose membrane transport
Parent terms: is a pyrimidine nucleotide-sugar transmembrane transport
Aspect: biological process
Evidence codes: IBA biological aspect of ancestor

Genes annotated directly (2):
- slc35a2 (solute carrier family 35 member A2): involved in, IBA
- slc35b1 (solute carrier family 35 member B1): involved in, IBA
